Organism: Homo sapiens
Source: Probes & Drugs

Targets (6):
- ABL1 (ABL proto-oncogene 1, non-receptor tyrosine kinase): biochemical pActivity 8.64
- KIT (KIT proto-oncogene, receptor tyrosine kinase): biochemical pActivity 6.31
- MAPK14 (mitogen-activated protein kinase 14): biochemical pActivity 7.29
- PDGFRA (platelet derived growth factor receptor alpha): biochemical pActivity 7.52
- PDGFRB (platelet derived growth factor receptor beta): biochemical pActivity 7.52
- SRC (SRC proto-oncogene, non-receptor tyrosine kinase): biochemical pActivity 7.44

Compound: PD083618
